expression lipogenic enzyme reduced
Caenorhabditis elegans, WormBase phenotype annotations

The levels of an enzyme involved in the manufacture of lipids are decreased compared to control animals.

Identifier: WBPhenotype:0000133
Parent terms: is a enzyme expression level reduced

Genes whose perturbation gives this phenotype (2):
- sbp-1 (Processed sterol regulatory element binding protein sbp-1): (RNAi) WBPaper00005707
- lpd-2 (LiPid Depleted): (RNAi) WBPaper00005707
